oxidoreductase activity, acting on CH-OH group of donors
Pseudomonas aeruginosa PAO1, Gene Ontology annotations

Catalysis of an oxidation-reduction (redox) reaction in which a CH-OH group act as a hydrogen or electron donor and reduces a hydrogen or electron acceptor.

Identifier: GO:0016614
Parent terms: is a oxidoreductase activity
Child terms with annotated genes: glucose dehydrogenase activity (1); lactate dehydrogenase activity (4); choline dehydrogenase activity (2); malate dehydrogenase activity (4); oxidoreductase activity, acting on the CH-OH group of donors, NAD or NADP as acceptor (84); oxidoreductase activity, acting on the CH-OH group of donors, cytochrome as acceptor (2); oxidoreductase activity, acting on the CH-OH group of donors, oxygen as acceptor (2); oxidoreductase activity, acting on the CH-OH group of donors, quinone or similar compound as acceptor (5); glycolate dehydrogenase activity (2); (2R)-oxo-acid reductase activity (2); (S)-2-hydroxyglutarate dehydrogenase activity (3); (R)-2-hydroxyglutarate dehydrogenase activity (2)
Aspect: molecular function
Evidence codes: IEA electronic annotation

Genes annotated directly: enables, IEA (23):
betA, exaA, gcd, lldA, lldD, mqoA, mqoB, PA0364, PA1470, PA1600, PA2124, PA2142, PA2265, PA2266, PA2918, PA3710, PA4100, PA4619, PA4832, PA5145, PA5439, soxA, zwf

Further genes annotated to more specific terms (85):
- adhA (alcohol dehydrogenase)
- adhC (alcohol dehydrogenase)
- algD (GDP-mannose 6-dehydrogenase AlgD)
- arnA (bifunctional UDP-glucuronic acid decarboxylase/UDP-4-amino-4-deoxy-L-arabinose formyltransferase)
- aroE (shikimate dehydrogenase)
- bdhA (3-hydroxybutyrate dehydrogenase)
- cdhA (3-hydroxybutyryl-CoA dehydrogenase)
- dxr (1-deoxy-D-xylulose 5-phosphate reductoisomerase)
- fabG (3-oxoacyl-[acyl-carrier-protein] reductase FabG)
- fadB
- glcD (glycolate oxidase subunit GlcD)
- glcF (glycolate oxidase iron-sulfur subunit)
- glpD (glycerol-3-phosphate dehydrogenase)
- gpsA (glycerol-3-phosphate dehydrogenase)
- guaB (inosine 5'-monophosphate dehydrogenase)
- hisD (histidinol dehydrogenase)
- hom (homoserine dehydrogenase)
- hprA (glycerate dehydrogenase)
- icd (isocitrate dehydrogenase)
- idh (isocitrate dehydrogenase)
- ilvC (ketol-acid reductoisomerase)
- ldhA (D-lactate dehydrogenase)
- leuB (3-isopropylmalate dehydrogenase)
- mmsB (3-hydroxyisobutyrate dehydrogenase)
- mtlD (mannitol dehydrogenase)
- PA0182 (3-ketoacyl-ACP reductase)
- PA0244 (shikimate 5-dehydrogenase)
- PA0317 (hypothetical protein)
- PA0743 (NAD-dependent L-serine dehydrogenase)
- PA1023 (short-chain dehydrogenase)
- PA1146 (iron-containing alcohol dehydrogenase)
- PA1296 (2-hydroxyacid dehydrogenase)
- PA1500 (2-hydroxy-3-oxopropionate reductase)
- PA1628 (3-hydroxyacyl-CoA dehydrogenase)
- PA1737 (3-hydroxyacyl-CoA dehydrogenase)
- PA1752 (2-dehydropantoate 2-reductase)
- PA1827 (short-chain dehydrogenase)
- PA1991 (iron-containing alcohol dehydrogenase)
- PA2022 (UDP-glucose 6-dehydrogenase)
- PA2119 (alcohol dehydrogenase)
- PA2158 (alcohol dehydrogenase)
- PA2188 (alcohol dehydrogenase)
- PA2212 (4-hydroxythreonine-4-phosphate dehydrogenase)
- PA2263 (2-hydroxyacid dehydrogenase)
- PA2275 (alcohol dehydrogenase)
- PA2535 (oxidoreductase)
- PA3025 (FAD-dependent glycerol-3-phosphate dehydrogenase)
- PA3427 (short-chain dehydrogenase)
- PA3469 (hypothetical protein)
- PA3471 (NAD-dependent malic enzyme)
- PA3511 (short-chain dehydrogenase)
- PA3559 (nucleotide sugar dehydrogenase)
- PA3590 (3-hydroxyacyl-CoA dehydrogenase)
- PA3896 (2-hydroxyacid dehydrogenase)
- PA4069 (hypothetical protein)
- PA4079 (short-chain dehydrogenase)
- PA4097 (alcohol dehydrogenase)
- PA4098 (short-chain dehydrogenase)
- PA4148 (short-chain dehydrogenase)
- PA4153 (2,3-butanediol dehydrogenase)
- PA4162 (short-chain dehydrogenase)
- PA4167 (2,5-diketo-D-gluconate reductase B)
- PA4772 (ferredoxin)
- PA4786 (3-ketoacyl-ACP reductase)
- PA4907 (short-chain dehydrogenase)
- PA5046 (malic enzyme)
- PA5149 (hypothetical protein)
- PA5150 (short-chain dehydrogenase)
- PA5186 (iron-containing alcohol dehydrogenase)
- PA5188 (3-hydroxyacyl-CoA dehydrogenase)
- PA5327 (oxidoreductase)
- PA5521 (short-chain dehydrogenase)
- PA5524 (short-chain dehydrogenase)
- panE (2-dehydropantoate 2-reductase)
- pdxA (4-hydroxythreonine-4-phosphate dehydrogenase)
- pdxB (erythronate-4-phosphate dehydrogenase)
- rhlG (3-oxoacyl-ACP reductase)
- ribD (riboflavin-specific deaminase/reductase)
- rmd (oxidoreductase Rmd)
- rmlD (dTDP-4-dehydrorhamnose reductase)
- serA (D-3-phosphoglycerate dehydrogenase)
- speA
- wbpA (UDP-N-acetyl-d-glucosamine 6-dehydrogenase)
- wbpB (UDP-N-acetyl-2-amino-2-deoxy-D-glucuronate oxidase)
- xylL (1,6-dihydroxycyclohexa-2,4-diene-1-carboxylate dehydrogenase)
